Organism: Candida albicans SC5314
Source: Gene Ontology annotations
Aspect: biological process
Evidence codes: IBA biological aspect of ancestor; IEA electronic annotation

Genes annotated directly (3):
- RAD57 (putative DNA-dependent ATPase): involved in, IBA
- DLH1: acts upstream of or within, IEA | involved in, IBA
- RAD51: acts upstream of or within, IEA | involved in, IBA

GO term: DNA recombinase assembly
The aggregation, arrangement and bonding together of strand exchange proteins (recombinases) into higher order oligomers on single-stranded DNA.
Identifier: GO:0000730
Synonyms: Rad51 nucleoprotein filament formation
Parent terms: is a protein-DNA complex assembly; is a DNA repair complex assembly; part of double-strand break repair via synthesis-dependent strand annealing
